Gazella leptoceros: curated Gene Ontology annotations
Source: UniProt-GOA
Evidence codes: ISS sequence or structural similarity

mitochondrial inner membrane (cellular component, GO:0005743)
- MT-CO3 (Cytochrome c oxidase subunit 3): located in, ISS

respiratory chain complex IV (cellular component, GO:0045277)
- MT-CO3: part of, ISS

cytochrome-c oxidase activity (molecular function, GO:0004129)
- MT-CO3: enables, ISS

respiratory chain complex IV assembly (biological process, GO:0008535)
- MT-CO3: involved in, ISS
